sulfurtransferase activity
Canis lupus familiaris, Gene Ontology annotations

Catalysis of the transfer of sulfur atoms from one compound (donor) to another (acceptor).

Identifier: GO:0016783
Synonyms: sulphurtransferase activity
Parent terms: is a transferase activity, transferring sulphur-containing groups
Child terms with annotated genes: thiosulfate-cyanide sulfurtransferase activity (4); molybdenum cofactor sulfurtransferase activity (1); 3-mercaptopyruvate sulfurtransferase activity (1); lipoate synthase activity (1); molybdopterin synthase activity (1); cysteine desulfurase activity (1); thiosulfate-thiol sulfurtransferase activity (1); molybdopterin-synthase sulfurtransferase activity (1); tRNA-5-taurinomethyluridine 2-sulfurtransferase activity (1)
Aspect: molecular function
Evidence codes: IBA biological aspect of ancestor; IEA electronic annotation

Genes annotated directly (2):
- CTU2 (cytosolic thiouridylase subunit 2): enables, IBA; IEA
- TST (thiosulfate sulfurtransferase): enables, IEA; IBA

Genes annotated directly: enables, IEA (4):
LIAS, MPST, TRMU, MOCS3

Further genes annotated to more specific terms (5):
MOCOS, MOCS2, NFS1, TSTD1, TSTD3
